Gene list: rgs19
Organism: Homo sapiens
Source: Harmonizome dataset GeneRIF Biological Term Annotations
Set type: biological term
Association: gene-biological term associations from literature-supported statements describing functions of genes
Measurement: association by literature curation
regulator of G-protein signaling 19. G proteins mediate a number of cellular processes. The protein encoded by this gene belongs to the RGS (regulators of G-protein signaling) family and specifically interacts with G protein, GAI3. This protein is a guanosine triphosphatase-activating protein that functions to down-regulate Galpha i/Galpha q-linked signaling. Alternatively spliced transcript variants encoding the same protein isoform have been found for this gene. [provided by RefSeq, Jul 2008] (NCBI Entrez Gene Database, 10287)

Genes (5):
ALDH1A1, DRD2, GIPC1, OPRL1, RGS19
